Gene list: anxa1
Species: Homo sapiens
Database: Harmonizome dataset GeneRIF Biological Term Annotations
Description: annexin A1. This gene encodes a membrane-localized protein that binds phospholipids. This protein inhibits phospholipase A2 and has anti-inflammatory activity. Loss of function or expression of this gene has been detected in multiple tumors. [provided by RefSeq, Dec 2014] (NCBI Entrez Gene Database, 301)
Set type: biological term
Association: gene-biological term associations from literature-supported statements describing functions of genes
Measurement: association by literature curation

Genes (25):
- ANXA1 (annexin A1)
- ANXA2 (annexin A2)
- ANXA4 (annexin A4)
- ANXA5 (annexin A5)
- ATM (ATM serine/threonine kinase)
- CCR10 (C-C motif chemokine receptor 10)
- CXCL2 (C-X-C motif chemokine ligand 2)
- CXCL8 (C-X-C motif chemokine ligand 8)
- EEF2 (eukaryotic translation elongation factor 2)
- FOXM1 (forkhead box M1)
- FPR1 (formyl peptide receptor 1)
- FPR2 (formyl peptide receptor 2)
- IKBKG (inhibitor of nuclear factor kappa B kinase regulatory subunit gamma)
- IL6 (interleukin 6)
- LGALS1 (galectin 1)
- LGALS3 (galectin 3)
- LRRK2 (leucine rich repeat kinase 2)
- MIR196A1 (microRNA 196a-1)
- MMP9 (matrix metallopeptidase 9)
- PLA2G4A (phospholipase A2 group IVA)
- RIPK1 (receptor interacting serine/threonine kinase 1)
- S100A11 (S100 calcium binding protein A11)
- TALDO1P1 (transaldolase 1 pseudogene 1)
- TGFB1 (transforming growth factor beta 1)
- VEGFA (vascular endothelial growth factor A)
